Organism: Macaca mulatta
Source: Gene Ontology annotations
Aspect: molecular function
Evidence codes: IBA biological aspect of ancestor; IEA electronic annotation

Genes annotated directly (2):
- CERS2 (ceramide synthase 2): enables, IBA; IEA
- CERS3 (ceramide synthase 3): enables, IBA; IEA

Genes annotated directly: enables, IEA; IBA (5):
- CERS5 (ceramide synthase 5)
- CERS6 (ceramide synthase 6)
- TLCD3B (TLC domain containing 3B)
- CERS4 (ceramide synthase 4)
- CERS1 (ceramide synthase 1)

GO term: sphingosine N-acyltransferase activity
Catalysis of the reaction: acyl-CoA + sphingosine = CoA + N-acylsphingosine.
Identifier: GO:0050291
Synonyms: ceramide synthase activity; dihydroceramide synthase activity
Parent terms: is a acyltransferase activity, transferring groups other than amino-acyl groups
